# purpura

Organism: Rattus norvegicus
Source: Alliance of Genome Resources disease annotations
Evidence codes: IEA electronic annotation

Purplish or brownish red discoloration, easily visible through the epidermis, caused by hemorrhage into the tissues. When the size of the discolorization is >2-3 cm it is generally called Ecchymoses (ECCHYMOSIS).

Associated genes (1):
- Il13 (interleukin 13): implicated via orthology, IEA based on IL13 (Hsa)

Further genes annotated to more specific terms (45):
- RT1-Bb (RT1 class II, locus Bb)
- Il27 (interleukin 27)
- Kng2l1 (kininogen 2-like 1)
- Ccl12 (C-C motif chemokine ligand 12)
- Mir409 (microRNA 409)
- Plat (plasminogen activator, tissue type)
- Il18 (interleukin 18)
- Cd36 (CD36 molecule)
- Dnmt3b (DNA methyltransferase 3 beta)
- Pon1 (paraoxonase 1)
- Mir130a (microRNA 130a)
- RT1-Db2 (RT1 class II, locus Db2)
- Il1a (interleukin 1 alpha)
- Itgb3 (integrin subunit beta 3)
- Alb (albumin)
- Igf1 (insulin-like growth factor 1)
- RT1-Ba (RT1 class II, locus Ba)
- Kng1 (kininogen 1)
- Mefv (MEFV innate immunity regulator, pyrin)
- Il5 (interleukin 5)
- Ptpn22 (protein tyrosine phosphatase, non-receptor type 22)
- Fas (Fas cell surface death receptor)
- Cd40lg (CD40 ligand)
- Il2 (interleukin 2)
- Cd86 (CD86 molecule)
- Il1rn (interleukin 1 receptor antagonist)
- Proc (protein C, inactivator of coagulation factors Va and VIIIa)
- RT1-Db1 (RT1 class II, locus Db1)
- Fcgr2a (Fc gamma receptor 2A)
- Vwf (von Willebrand factor)
- Ccl2 (C-C motif chemokine ligand 2)
- Ace (angiotensin I converting enzyme)
- Tgfb1 (transforming growth factor, beta 1)
- Fcgr2al1 (Fc gamma receptor 2A like 1)
- Il10 (interleukin 10)
- Tfpi (tissue factor pathway inhibitor)
- Fcgr3a (Fc gamma receptor 3A)
- Adamts13 (ADAM metallopeptidase with thrombospondin type 1 motif, 13)
- Fcgr2b (Fc gamma receptor 2B)
- Dnmt3a (DNA methyltransferase 3 alpha)
- RT1-B (RT1 class II, locus B)
- Agt (angiotensinogen)
- Il4 (interleukin 4)
- Cd40 (CD40 molecule)
- Hmox1 (heme oxygenase 1)

Identifier: DOID:3326
Synonyms: petechiae; purpuras; purpuric disorder
Parent terms: is a blood coagulation disease; is a hemorrhagic disease; is a Skin Manifestations; is a Hemorrhage
Child terms with annotated genes: IgA vasculitis (16); Thrombocytopenic Purpura (32)
